ZCCHC7 (Homo sapiens): relations recorded in MSigDB transcription factor motif sets

ZCCHC7 has its expression controlled by ARNT; ELK1; ETS2; MAX; MAZ; MYC; MYCN; NRF1; SP1.